# Iris flocculi

Organism: Homo sapiens
Source: Human Phenotype Ontology gene annotations

Multiple cysts along the pupillary margin that appear as spherical or tear-drop-shaped pigmented lesions or wrinkled masses emerging from the pupillary border of the iris.

Genes with this phenotype in their diseases (1):
- ACTA2 (actin alpha 2, smooth muscle): aortic aneurysm, familial thoracic 6 (OMIM:611788)

Identifier: HP:0500007
Parent terms: is a Abnormality iris morphology
